Gene set: GATA1 G1E-ER4 mm9 (part 1 of 2)
Species: Mus musculus
Database: Enrichr library ENCODE TF ChIP-seq 2015
Set type: target genes near binding peaks of a transcription factor in ChIP experiments
Resource: http://genome.ucsc.edu/ENCODE/downloads.html

Genes (3937):
0610038B21Rik 0610039K10Rik 1110002L01Rik 1110036E04Rik 1110059E24Rik 1110059G10Rik 1300002E11Rik 1600020E01Rik 1600029I14Rik 1700001G11Rik 1700001K23Rik 1700003D09Rik 1700008J07Rik 1700008O03Rik 1700028E10Rik 1700030A11Rik 1700034P13Rik 1700042O10Rik 1700066M21Rik 1700072O05Rik 1700086O06Rik 1700101I11Rik 1700120C14Rik 1700123M08Rik 1700123O20Rik
1700125G22Rik 1810009A15Rik 1810044D09Rik 1810055G02Rik 1810062O18Rik 2010320M18Rik 2210416O15Rik 2300009A05Rik 2310010J17Rik 2310011J03Rik 2310033P09Rik 2310039L15Rik 2410002F23Rik 2410004B18Rik 2410006H16Rik 2610028H24Rik 2610206C17Rik 2610306M01Rik 2700054A10Rik 2810001G20Rik 2810021J22Rik 2810403D21Rik 3110001I22RIK 3110040N11Rik 3300005D01Rik
4632427E13Rik 4732416N19Rik 4833417C18Rik 4833420G17Rik 4921539E11Rik 4930404I05Rik 4930406D18Rik 4930413G21Rik 4930417O22Rik 4930429B21Rik 4930444M15Rik 4930453N24Rik 4930455D15Rik 4930456L15Rik 4930465K10Rik 4930471M09Rik 4930481A15Rik 4930503E14Rik 4930506C21Rik 4930507D05Rik 4930515G01Rik 4930522O17Rik 4930558J18Rik 4930577N17Rik 4930578N18Rik
4930579G24Rik 4930581F22Rik 4931440P22Rik 4932441J04Rik 4933405D12Rik 4933416M07Rik 4933421O10Rik 4933433G15Rik 4933440J02Rik 5031425E22Rik 5031434O11Rik 5031439G07Rik 5033406O09Rik 5330413P13Rik 5430402O13Rik 5430405H02Rik 5430416N02Rik 5730408K05Rik 5730455P16Rik 5730460C07Rik 5830417I10Rik 5830454E08Rik 6030458C11Rik 6030468B19Rik 6430550D23Rik
9130008F23Rik 9230112J17Rik 9330020H09Rik 9330117O12Rik 9330133O14Rik 9430038I01Rik 9430083A17Rik 9530068E07Rik a A330041J22Rik A330069E16Rik A3galt2 A430035B10Rik A630066F11Rik A630072M18Rik A630089N07Rik A630095N17Rik A930005H10Rik A930015D03Rik A930017M01Rik A930018P22Rik A930019D19Rik A930024E05Rik AA543186 AA986860
Aagab Aak1 Aars1 Aasdh Aasdhppt AB124611 Abca3 Abca7 Abcb6 Abcb8 Abcb9 Abcc4 Abcc5 Abcc6 Abce1 Abcf3 Abcg2 Abcg4 Abhd12 Abhd15 Abhd16a Abhd18 Abhd2 Abhd4 Abhd5
Abhd8 Abi1 Abi2 Abl1 Abraxas2 Abt1 Acaa2 Acad8 Acap3 Ache Acin1 Ackr1 Aco2 Acod1 Acox1 Acp5 Acsl1 Acsl4 Acss1 Acss2 Actl9 Actn3 Actn4 Actr10 Actr1a
Actr5 Actr6 Actrt3 Acyp1 Adam21 Adamts6 Adat2 Adat3 Adck5 Adcy6 Adcy7 Add3 Adgre5 Adgrg1 Adissp Adm2 Ado Adora3 Adpgk Adrb2 Adrm1 Aebp2 Aen Aff1 Aff3
Aftph Agap3 Agfg1 Agfg2 Aggf1 Ago2 Agpat5 Ahctf1 Ahcy Ahcyl2 Ahsa1 Ahsg AI314180 AI316807 AI467606 AI480653 AI506816 AI597468 AI747448 AI987944 Prg3 Aimp2 Airn Ak8 Akap8
Akap8l Akirin1 Akirin2 Aknad1 Akr1b10 Akr1c13 Akr1c19 Akr1e1 Akt1 Akt1s1 Akt2 Aldh16a1 Aldh18a1 Aldh3a2 Aldh4a1 Aldh9a1 Aldoa Alg11 Alg12 Alg13 Alg2 Alg3 Alg9 Alkbh1 Alox5
Alpi Alpk3 Amd1 Amd2 Amdhd2 Amfr Ammecr1l Ampd2 Amph Anapc13 Anapc4 Ang Angpt2 Ankfy1 Ankmy2 Ankra2 Ankrd12 Ankrd13a Ankrd27 Ankrd48 Ankrd61 Anln Ano3 Anp32e Antkmt
Anxa2 Anxa7 Ap1m1 Ap1m2 Ap2a1 Ap4m1 Ap5s1 Apaf1 Apbb1ip Apc Apeh Apex1 Aplf Aplp2 Apoa1 Apobec3 Appl1 Aqp11 Aqp3 Aqp8 Arap3 Arf4 Arf5 Arf6 Arfgef2
Arfip1 Por Arhgap12 Arhgap15 Arhgap10 Arhgap21 Arhgdib Arhgdig Arhgef1 Arhgef18 Arhgef25 Arhgef40 Arid1a Arid3b Arid4b Arih1 Ark2n Arl15 Arl2 Arl4a Arl6 Arl6ip1 Arl8b Arl9 Arln Armc1
Armc5 Armc6 Armc9 Armh3 Arnt Arpc1a Arpc3 Arpc4 Arrb1 Arrb2 Arrdc2 Arsa Arsk Art4 Artn Arv1 As3mt Asb1 Asb17os Asb4 Asb6 Ascc2 Ascl5 Asgr1 Asic4
Asl Aspm Asxl2 Atad1 Atad2 Atad5 Atat1 Atf1 Atf5 Atf6 Atg2a Atg4b Atg4d Atic Atl2 Atl3 Atmin Atp13a1 Atp13a3 Atp1a1 Atp1b2 Atp2b4 Atp4a Atp5f1c Atp5if1
Atp5mc3 Atp5mf Atp5pd Atp5po Atp6v0a1 Atp6v0a2 Atp6v0c Atp6v0c-ps2 Atp6v0e Atp6v1f Atp7b Atp8a1 Atpaf2 AU040320 Aup1 Aurka AV039307 AV051173 Avl9 AW146154 Axin1 Azin1 B130034C11Rik B230206H07Rik B230208H11Rik
B230217O12Rik B230219D22Rik B2m B3galnt2 B3galt2 B3galt4 B3gnt3 B4galt3 B9d2 Baat Bacc1 Bach1 Bag1 Bag2 Bag4 Bahcc1 Bak1 Bambi Bard1 Baz1a Baz2b Bbc3 Bbln Bbx BC002163
BC003965 BC017158 BC021767 BC030307 BC031181 BC037704 BC048403 BC048644 BC056474 BC068281 Bcat2 Bccip Bckdha Bcl2 Bcl2l13 Bcl2l15 Bcl3 Bcl7a Bclaf1 Bdp1 Bfar Bhlha15 Bicd2 Bid Bin3
Bkgd Bloc1s2 Bloc1s4 Bloc1s5 Bltp1 Bltp2 Bltp3a Blvrb Bmpr2 Bnip2 Bola2 Bola3 Bora Borcs5 Braf Brat1 Brca2 Brd7 Brd8 Brip1 Brix1 Brms1l Brwd3 Bsg Bst2
Btaf1 Btbd1 Btbd19 Btbd8 Btf3l4 Btg2 Btn1a1 Btnl10 Btnl2 Bud23 Bud31 Bzw1 Bzw2 C030034L19Rik C030037D09Rik C130036L24Rik C1qtnf12 C230035I16Rik C2cd4a C330018D20Rik C330022C24Rik C330024D21Rik C3ar1 C8g C920006O11Rik
C920009B18Rik Ca1 Ca2 Cab39 Cab39l Cabin1 Cables2 Cactin Cad Calcrl Calm2 Calr Camsap2 Camta1 Canx Capn1 Capn10 Capn12 Capn3 Capn7 Capns1 Capza1 Capza2 Card14 Carf
Carmil3 Casc3 Casp2 Casp6 Casp9 Cat Catsper2 Cbfa2t3 Cbfb Cbl Cbx3 Cbx5 Cby1 Ccar2 Ccdc102a Ccdc107 Ccdc117 Ccdc12 Ccdc120 Ccdc126 Ccdc137 Ccdc142 Ccdc157 Ccdc174 Ccdc186
Ccdc191 Ccdc22 Ccdc24 Ccdc43 Ccdc47 Ccdc50 Ccdc51 Ccdc63 Ccdc87 Ccdc88b Ccdc89 Ccdc9 Ccdc97 Ccl25 Ccna2 Ccnd2 Ccnd3 Ccne1 Ccne2 Ccnf Ccng2 Ccnl2 Ccnt1 Ccr1 Ccr2
Ccr3 Ccr8 Ccrl2 Ccs Cct2 Cct3 Cct6b Cct7 Cct8 Cd151 Cd200r1 Cd200r3 Cd200r4 Cd248 Cd274 Cd44 Cd46 Cd47 Cd53 Cd55 Cd74 Cdadc1 Cdan1 Cdc26 Cdc37l1
Cdc40 Cdc42ep2 Cdc42ep4 Cdc42ep5 Cdc42se1 Cdc6 Cdca2 Cdca3 Cdca4 Cdca7 Cdh24 Cdipt Cdk15 Cdk19 Cdk20 Cdk5rap3 Cdk8 Cdkal1 Cdkn1b Cdkn2c Cdr2 Cdt1 Ceacam18 Ceacam3 Celf3
Cenph Cenpn Cenpo Cenpt Cenpu Cep120 Cep152 Cep20 Cep295 Cep350 Cep55 Cep57 Cep70 Cep76 Cep83 Cep83os Cep89 Cep95 Cercam Cers2 Ces2g Cetn2 Cetn3 Cfap20 Cfap210
Cfap36 Cfap57 Cfap96 Cfl1 Cflar Chac2 Chaserr Chchd2 Chchd3 Chchd5 Chchd7 Chct1 Chd1 Chd2 Chd8 Chd9 Chek2 Chic2 Chm Chmp5 Chpf Chpt1 Ciao1 Ciao2a Ciao2b
Cib1 Cic Cidea Cideb Cimap1a Cinp Cip2a Cipc Cirsr Cisd3 Cish Cited4 Ciz1 Cks1b Cks2 Clasp1 Clca1 Clca2 Clcc1 Clcn3 Cldn12 Cldn13 Clec10a Clec4d Clec4e
Clec4n Clhc1 Clic1 Clic4 Clint1 Cln8 Clptm1 Clrn2 Clrn3 Cltc Cluh Clybl Cma1 Cmas Cmc1 Cmc2 Cmpk1 Cmtm6 Cmtr1 Cnbd2 Cnep1r1 Cnnm2 Cnot10 Cnot3 Cnot6
Cnot6l Cnppd1 Cnpy2 Coa5 Coa6 Coasy Cog7 Cog8 Col18a1 Colec11 Commd1 Commd5 Commd9 Comt Comtd1 Cops2 Cops4 Cops6 Cops8 Cops9 Copz1 Coq10a Coq10b Coro2a Cox10
Cox15 Cox16 Cox20 Cox5b Cox6a1 Cox7a1 Cox7a2l Cox7c Cox8a Cpa1 Cpa3 Cpne3 Cpne7 Cpox Cpq Cpsf6 Cpsf7 Cpt1a Cpt1c Cr1l Crat Crb3 Crbn Crcp Creb1
Creb3 Crebl2 Crebrf Creg1 Creld2 Crisp2 Crk Crlf3 Crnde Crocc Crot Crtc3 Cryba4 Cryga Crygd Crygf Cryzl1 Cs Csf2rb Csf2rb2 Csk Csnk2b Cst7 Cstf1 Cstf3
Ctbp1 Ctc1 Ctdnep1 Gip Ctdspl2 Ctnnb1 Ctr9 Ctsb Ctse Ctsz Ctu1 Ctu2 Cuedc1 Cuedc2 Cul3 Cul9 Cutc Cwc27 Cxxc1 Cxxc5 Cyb561d1 Cyb5b Cyb5d1 Cyb5r1 Cyb5r3
CYHR1 Cyp4f41-ps Cyp4x1 Cyren D030028A08Rik D030040B21Rik D030047H15Rik D030056L22Rik D2hgdh D330041H03Rik D330050I16Rik D5Ertd605e D730005E14Rik Daam1 Dact3 Dad1 Daglb Dapp1 Dars1 Dazap1 Dbn1 Dbnl Dbp Dbt Dcaf1
Dcaf10 Dcaf11 Dcaf12 Dcaf4 Dck Dcp1a Dcp1b Dcps Dctn2 Dctn6 Dcun1d3 Ddah2 Ddb1 Ddb2 Ddi2 Ddias Ddit3 Ddost Ddt Ddx1 Ddx19a Ddx19b Ddx23 Ddx24 Ddx28
Ddx39a Ddx39b Ddx41 Ddx42 Ddx46 Ddx47 Ddx5 Ddx50 Ddx55 Ddx56 Decr1 Dedd Dedd2 Def6 Defb8 Degs1 Dek Dele1 Dennd10 Dennd1a Dennd2c Dennd4a Dennd6a Dennd6b Depdc1a
Depdc1b Derl1 Derl2 Desi1 Det1 Dgat1 Dgcr8 Dgkz Dguok Cit Dhdh Dhfr Dhrs1 Hrh2 Dhx30 Dhx35 Dhx37 Dhx38 Dhx57 Dhx8 Dhx9 Diaph3 Dido1 Dimt1 Dip2b
Dis3l2 Disc1 Dkc1 Dlgap5 Dlst Dlx1 Dmac1 Dmap1 Dmxl1 Dnaaf10 Dnaaf19 Dnaaf9 Dnaja1 Dnaja3 Dnajb1 Dnajb11 Dnajb12 Dnajb13 Dnajb2 Dnajb4 Dnajb6 Dnajb9 Dnajc16 Dnajc19 Dnajc2
Dnajc25 Dnajc30 Dnajc8 Dnase2b Dnlz Dnm2 Dnm3os Dnpep Dock6 Dock9 Dohh Dok2 Donson Dpf2 Dph5 Dph6 Dpp8 Dpy19l4 Dqx1 Dr1 Drosha Dscc1 Dsn1 Dstn Dtd1
Dtd2 Dtl Dtnbp1 Dtwd1 Dtwd2 Dtx3 Dtymk Dus2 Dus3l Dusp16 Dusp19 Dusp2 Dusp28 Dusp7 Dux Dym Dync1i2 Dync2i2 Dynll1 Dynlt2a2 Dynlt2a3 Dynlt2b Dyrk3 Dzip3 E130215H24Rik
E130308A19Rik E230016M11Rik E2f1 E2f8 E330033B04Rik E4f1 Eaf1 Eapp Ebna1bp2 Ebp Eci2 Ect2 Edc3 Edem2 Edem3 Eed Eef1akmt1 Eef1b2 Eeig1 Efhd2 Efs Eftud2 Ehbp1l1 Ehf Eid3
Eif1 Eif1a Eif1b Eif2ak1 Eif3b Eif3d Eif3j1 Eif3j2 Eif3l Eif4e Eif4ebp1 Eif4g1 Eif4h Eif5 Eif5a Eif5b Eif6 Eipr1 Elac1 Elavl1 Elf1 Elf5 Ell2 Eloa Elob
Eloc Elovl1 Elovl5 Elp3 Elp5 Elp6 Emc10 Emc2 Emc3 Emc4 Emc9 Eml3 Enkd1 Enkur Eno1 Eno1b Ensa Entpd6 Entpd8 Ep400 Epb41 Epb41l5 Epb42 Epg5 Epm2aip1
Epn1 Epor Eps15 Ergic2 Ergic3 Erln Ermap Ermard Ermardl1 Ermardl2 Ern1 Ero1a Erv3 Espl1 Espn Esyt1 Etfb Etfdh Etnk1 Etnk2 Etohd2 Ets2 Evi5 Exoc7 Exoc8
Exosc1 Exosc2 Exosc5 Exosc6 Ext2 Extl2 Eya1 Ezr F2rl2 F420014N23Rik F630111L10Rik F630206G17Rik Faap24 Fadd Fads3 Faf2 Fahd1 Faim Faiml Fam117b Fam13b Fam151a Fam168b Fam169a Fam193a
Fam20b Fam216a Fam227a Fam227b Fam229b Fam234a Fam234b Fam241a Fam3a Fam53a Fam53b Fam72a Fam76a Fam76b Fam91a1 Fanca Fancc Fancd2 Fance Fancf Fanci Far1 Fars2 Farsa Fastkd2
Fbl Fbxl14 Fbxl15 Fbxl18 Fbxl19 Fbxl20 Fbxl4 Fbxl8 Fbxl9 Fbxo11 Fbxo21 Fbxo28 Fbxo3 Fbxo33 Fbxo36 Fbxo4 Fbxo42 Fbxo46 Fbxo5 Fbxo8 Fbxw11 Fbxw4 Fbxw5 Fcer1a Fcgr3
Fdps Fdxr Fech Fem1b Fen1 Fermt2 Fermt3 Fes Ffar1 Fgd3 Fgd4 Fgf2 Fhdc1 Fhip2a Fhl4 Fibcd1 Fibp Fis1 Fiz1 Fkbp2 Fkbp8 Flad1 Fli1 Flicr Flot1
Flt3l Flywch1 Fn3k Fnbp1 Fnbp4 Fndc5 Fnip1 Folr1 Foxa1 Foxh1 Foxo3 Foxo4 Fpgs Fpgt Frat2 Frmpd1os Frrs1 Frs2 Ftdc2 Ftl1 Fto Ftsj3 Fubp1 Fundc2 Furin
Fxn Fxr1 Fxr2 Fyb1 Fyco1 Rufy3 G2e3 G3bp1 G6pc3 Gabarap Gabarapl1 Gabarapl2 Gadd45a Gadd45g Gal3st2c Galc Galk2 Galnt1 Gamt Gan Ganab Garin1a Garin5a Gas2l1 Gas5 Gata1
Gata3un Gatad2b Gcc1 Gcdh Gcfc2 Gclm Gdf9 Gdpd1 Gdpgp1 Get3 Get4 Gfap Gfi1b Gfpt1 Gga1 Ggct Ggnbp2 Ggps1 Ggta1 Gid4 Gid8 Gin1 Gins1 Gins4 Gipr
Git2 Gja6 Gjc2 Gla Glcci1 Glipr2 Glo1 Glrx Glrx2 Glrx5 Gls Glt6d2 Gm10052 Cycs Gm10373 Gm10548 Gm10636 Gm10640 Gm10658 Gm10785 Gm11696 Gm12359 Gm12522 Gm13275 Gm13276
Gm13288 Gm13375 Gm14137 Gm14164 Gm14634 Gm15441 Gm15545 Gm15760 Gm15880 Gm16287 Gm16576 Gm16617 Gm16675 Gm16938 Gm16973 Gm17762 Gm19434 Gm1995 Gm2011 Gm20324 Gm20337 Gm2061 Gm21057 Gm2518 Gm3219
Gm3696 Gm3716 Gm38431 Gm4013 Gm4532 Gm4598 Gm5113 Gm5129 Gm5420 Gm5431 Gm5464 Gm5547 Gm5592 Gm5643 Gm5801 Gm6225 Gm6981 Gm7244 Gm7367 Gm8234 Gm8363 Gm9895 Gm9958 Gmds Gmeb2
Gmfg Gmnn Gmppb Gmps Gna11 Gna13 Gna15 Gnai3 Gnasas1 Gnat2 Gnb1 Gnb1l Gnb3 Gng13 Gng7 Gng8 Gnl3 Gnpnat1 Gnptab Golga5 Golga7 Golph3 Golph3l Golt1b Gon4l
Gorasp1 Gorasp2 Got1 Got1l1 Gp1ba Gp5 Gp9 Gpam Gpank1 Gpat4 Gpatch1 Gpbar1 Gpd1 Gpn3 Gpr146 Gpr155 Gpr171 Gps1 Gps2 Gpx1 Gpx4 Gramd1c Grap2 Grcc10 Grhl1
Grk5 Grk6 Grn Grsf1 Grtp1 Gsdma Gsdma3 Gse1 Gsk3a Gstt2 Gt(ROSA)26Sor Gtf2b Gtf2e2 Gtf2f2 Gtf3c3 Gtf3c6 Gtpbp1 Gtpbp2 Guca2a Gucd1 Gsr Gvin1 Gvin2 Gypa Gypc
H1f1 H1f3 H1f4 H1f5 H1f8 H2-K2 H2ac11 H2ac12 H2ac13 H2ac15 H2ac18 H2ac19 H2ac21 H2ac23 H2ac6 H2ac7 H2ac8 H2az2 H2bc11 H2bc12 H2bc13 H2bc15 H2bc18 H2bc23 H2bc24
H2bc3 H2bc4 H2bc6 H2bc8 H3c1 H3c10 H3c13 H3c14 H3c15 H3c2 H3c3 H3c4 H3c6 H3c8 H3f3a H4c1 H4c11 H4c12 H4c14 H4c16 H4c17 H4c18 H4c2 H4c3 H4c4
H4c6 H4c9 Hacd1 Hacl2 Hadh Hagh Hat1 Haus2 Haus3 Havcr2 Hba-a1 Hba-a2 Hbb-b1 Hbb-b2 Hbb-bh1 Hbb-bh2 Hbb-bs Hbp1 Hbq1b Ppox Hdac4 Hdac6 Hdac7 Hdgf Hdhd2
Hdlbp Heatr5a Hebp1 Hdc Hectd1 Hectd3 Hecw1 Hells Helq Hemgn Herc1 Herc2 Herpud1 Hes1 Hes7 Hey2 Hfe Hhex Hibadh Hic2 Hif1a Hif1an Hint1 Hipk1 Hipk2
HIST1H2AP Hivep1 Hk1os Hk2 Hltf Hmbox1 Hmbs Hmg20b Hmga2-ps1 Hmgb1 Hmgb2 Hmgcr Hmgn1 Hmgxb4 Hnrnpa1 Hnrnpa2b1 Hnrnpab Hnrnpc Hnrnpf Hnrnph1 Hnrnph2 Hnrnpl Hnrnpll Hnrnpm Hnrnpr
Hnrnpul2 Hook2 Hook3 Hpdl Hprt1 Hps3 Hscb Hsp90aa1 Hspa13 Hspa1a Hspa1l Hspa2 Hspa9 Hspb9 Hspd1 Hspe1 Htra2 Hyal2 Hycc1 Hycc2 Hyou1 Hypk I830077J02Rik Iars2 Iba57
Ibtk Icam2 Icam4 Icam5 Icmt Id1 Idh1 Idnk Ier5 Ifi27 Ifi30 Ifitm1 Ifitm2 Ifnar2 Ifngr2 Ifnl3 Ifrd2 Ift20 Ift46 Ift57 Iftap Igip Igll1 Igtp Ikbip
Ikbkg Ikzf1 Ikzf2 Il11ra1 Il13 Il1b Il1bos Il1rl1 Il4 Il4i1b Il6 Il9r Ilk Ilrun Immt Impdh2 Inafm1 Incenp Inf2 Ing4 Ing5 Inhca Inka1 Inka2 Ino80c
Inpp5k Ints15 Ints2 Ints5 Ints6l Ints7 Ints9 Ipo7 Ipo9 Iqce Iqch Iqgap1 Irak4 Irf2 Irf9 Irgm1 Irgm2 Irs3 Isca1 Isca2 Isoc2a Isyna1 Itfg2 Itga2b Itga4
Itga5 Itgb2 Itgb2l Itgb3 Itgb7 Itm2b Itpkc Itprid2 Itsn1 Ivd Ivns1abp Iws1 Izumo1 Jade1 Jak1 Jak2 Josd1 Josd2 Jpt2 Jun Kars1 Kat14 Kat2a Kat6a Kat7
Kat8 Katnbl1 Kbtbd3 Kbtbd4 Kbtbd7 Kcmf1 Kcne3 Kcng1 Kcnh2 Kcnn4 Kcnq1ot1 Kctd11 Kctd13 Kctd14 Kctd2 Kctd20 Kctd21 Kctd5 Kctd7 Kctd9 Kdg4 Kdm2b Kdm3a Rbp2 Kdm6b
Kdsr Kel Khdc4 Khdrbs1 Khk Kif15 Mpp1 Kif23 Kif24 Kif2c Kif4 Kif5b Kifc2 Kifc5b Kin Klf1 Klf10 Klf11 Klf13 Klhdc1 Klhdc3 Klhl12 Klhl15 Klhl20 Klhl22
Klhl26 Klhl7 Klrg1 Kmt2e Kmt5a Kmt5c Kntc1 Kpna6 Kptn Krcc1 Kri1 Krt13 Krtap10-20 Krtap10-24 Kxd1 Lactb2 Lamc1 Lamtor1 Lamtor2 Laptm4a Laptm5 Larp1 Larp1b Lars2 Lbr
Lck Lcmt1 Lcmt2 Ldha Ldlr Ldlrap1 Leng1 Leng8 Leprot Letm2 Lgals3bp Lgals7 Lgals8 Lgmn Lig1 Lim2 Limd1 Lin54 Lin7b Lipt2 Llgl1 Lman1 Lman2 Lmbr1 Lmbrd1
Lmf2 Lmna Lmntd2 Lmo2 Lncbate10 Lockd Lonp1 Lonp2 Lonrf1 Lpcat3 Lpin1 Lpin2 Lpxn Lrch3 Lrrn4 Lrp10 Lrpap1 Lrrc25 Lrrc39 Lrrc41 Lrrc57 Lrrfip2 Lrriq3 Lrrn3 Lrwd1
Lsm1 Lsm14b Lsm3 Lsm4 Lsm6 Lta4h Ltap1 Ltb4r1 Luc7l Luc7l3 Ly6g6f Lyl1 Lyn Lypla1 Lypla2 Lyrm1 Lyrm4 Lyrm7 Lyset Lysmd1 Lysmd3 Lztr1 M6pr Macir Macroh2a3
Maea Maf1 Mafk Mageb3 Bap1 Malat1 Malsu1 Man1b1 Man2a2 Manbal Map1lc3b Map1s Map2k1 Map2k2 Map2k4 Map2k7 Map3k1 Map3k10 Map3k14 Map3k2 Map3k20 Map3k6 Map3k7 Mapk1 Mapk14
Mapk1ip1 Mapk1ip1l Mapk6 Mapk8ip3 Mapk9 Mapre1 Marchf6 Mark2 Mark4 Mars1 Mars2 Mat2b Matcap1 Matn1 Matr3 Mavs Mbd1 Pcm1 Mbd2 Mbd6 Mblac2 Mbnl1 Mboat7 Mbtps2 Mc1r Mcee
Mcm10 Mcm5 Mcm7 Mcph1 Mcpt2 Mcpt9 Mcrs1 Mcur1 Mdc1 Mdh1b Me2 Mea1 Med10 Med13 Med13l Med17 Med18 Med22 Med25 Med26 Med4 Med6 Med8 Med9 Med9os
Mef2a Mef2d Mepce Metap2 Mettl16 Mettl3 Mettl6 Mex3c Mff Mfge8 Mfsd11 Mfsd2b Mfsd8 Mgarp Mgat4b Mgrn1 Mical1 Micall2 Micos10 Micos13 Mid1ip1 Midn Mier3 Mif4gd Miga2
